Organism: Homo sapiens
Source: Enrichr library UK Biobank GWAS v1
Set type: genes mapped to variants associated with a trait
Resource: https://www.ukbiobank.ac.uk/tag/gwas/

Genes (21):
C1orf185, SCAI, SCYL1, IST1, STAT6, SLC38A2, NCAM1, GPR75-ASB3, TSKU, LTBP3, LDAF1, FAM241A, FAF1, LAMA2, OLFM4, FOXP2, SLC39A8, CAMK1D, MACF1, INKA2, CA10

Gene list: None of the above pain types in last month 6159 100
